TG(20:4(5Z,8Z,11Z,14Z)/20:5(5Z,8Z,11Z,14Z,17Z)/22:2(13Z,16Z))
Homo sapiens, Harmonizome dataset HMDB Metabolites of Enzymes

Link: http://www.hmdb.ca/metabolites/HMDB54299
Set type: metabolite
Association: protein-metabolite associations by manual literature curation
Measurement: association by literature curation

Genes (34):
PNLIPRP2 LIPC CPT1A MGLL CES1 APOA4 CPT2 CEL DGAT1 LIPF DGAT2 LIPE MOGAT3 MOGAT2 CD36 CPT1B MOGAT1 LIPG PLB1 SLC27A1 MTTP PNPLA4 LPL PNPLA3 P4HB
APOE LIPA PNLIP PNLIPRP1 APOA1 APOA5 CETP APOB APOC3
